ZNF23 (zinc finger protein 23)
Homo sapiens, ChEA3 tissue library, adipose

Content: genes co-expressed with the factor in samples of this tissue

Co-expressed genes (300):
RP11-159D12.5, KLRA1P, ZNF337, RP4-777O23.3, BBOF1, OBI1, AC010547.9, DONSON, SEC16B, TMEM62, ERMAP, ANKRD20A17P, ZNF596, BMS1P3, CHMP4A, INTS12, HCG27, RNASE4, KIZ, CTD-2649C14.1, ZFP90, CAPN3, AP4B1, ZNF550, ZNF816,
ASRGL1, DENND6A, ERVK3-1, PLGLB1, COCH, ATP6AP1L, PPIEL, PARP16, ZNF600, WEE2, GS1-259H13.13, AGAP4, CWC15, ZNF22, CELF6, SAPCD1, AP003419.11, FAM91A1, CDK3, RP11-141C7.2, ZNF133, ANKRD18DP, UBE2L5, ZNF137P, MBL1P,
RP11-6L6.2, RP11-551L14.8, DCUN1D2, RP11-295P9.13, GOLGA8M, PCBP2, SSUH2, SEC22B, SPOPL, GUCY2C, SH3BP5, ANG, ABCB4, INCA1, TMEM260, C14orf93, HMGN2P15, ERLEC1P1, AC068279.3, LAP3, CYP4F60P, CIBAR1, MALRD1, OR7E13P, NUP210P3,
PHF24, SLC16A6P1, FBXW10B, ZNF211, FAM149B1, RP11-419C5.2, KRABD4, PPP1R2, SMIM10L2A, MED4, CTD-2104P17.1, ZNF410, LRRC7, OR2C3, C21orf91, RP11-434D12.1, UBXN8, AC007875.2, CREB1, XXBAC-BPG181B23.6, RP11-495P10.10, KIAA0040, REP15, RP11-369J21.13, CASP8AP2,
CCPG1, ULK4P1, GPR65, CIMIP6, PZP2P, RP11-119J18.1, RFPL3S, MS4A15, LRRC37BP1, RP11-392E22.9, PKD1L3, MRPL35P2, SNAP23, SCAMP1, IK, RP13-512J5.1, MYLK4, MOSMO, VXN, TRGV4, PRPF18, IFT38, AGAP10P, RP11-506K19.1, RNASE7,
RP11-403P17.5, GFOD3P, ZNF267, RP11-213G2.1, ACSM4, ABCB1, BP-2171C21.2, SPDYE18, ZNF512, SMAD1, HSFY2, RP11-248C1.3, AC016582.2, CYP4F25P, RPL23AP1, SIGLEC17P, PRSS51, PCGF3, EXO5, ZNF705EP, ZNF57, ANOS2P, RP11-113C12.4, MYOT, AGAP9,
ENDOU, YTHDF3, SETMAR, CR848007.2, CALCB, FAM238A, TMEM265, GPN1, CD99P1, PIP4P2, ACMSD, HSPA14, TRGV3, ZFP92, TPTE2P5, AC009120.3, PLGLB2, RP11-206L10.8, AGAP13P, FAM187B2P, CFAP47, CLCA4, RP13-33H18.1, RP11-382B18.5, RP11-508N22.9,
RP11-23J9.7, NBPF5P, RP11-453E17.3, OR8T1P, PEX1, RP11-303G3.6, INHCAP, ARSLP1, RP11-392E22.5, AF011889.5, PFN1P6, RFPL2, RP11-848G14.2, IFITM4P, P2RY1, LILRA4, RFX4, MRPS31P4, RP11-848P1.9, AC243587.1, HMGN2P5, SIGLEC22P, HNRNPCP7, TRIM31, ZNF705A,
GJA5, CTD-2313N18.7, RP11-402G3.5, PFN1P4, SPINK13, TRGV2, MIPEPP3, BRINP3, CEP164P1, DEFB109D, MT1X, GRM5, CDH9, AC004381.8, DEFB109A, NFATC3, AC144568.4, VPS11, ANKRD62P1, DUXAP8, GPR61, CTD-2285G11.1, RP11-77K12.5, GLUD1P2, HCG22,
RP11-182J1.14, NBEAP3, ANTXRLP1, PAIP2, RP11-84A14.6, PARP4P3, CEACAM20, LARP7, AC007272.3, UGT2B17, FAM25A, RP11-65B7.2, RP11-403I13.9, AGAP5, CYP4A26P, SPINK7, TRGV1, PGBD4P3, GLUD1P6, LGALS9DP, FAM3D, CTXND1, C3orf85, CBY1, DEFB109B,
GABARAPL1, SLC39A12, RP11-403I13.4, RPS9P1, PPP1R2P1, ENPP7P2, RP11-50E11.2, RP11-586K12.13, BMS1P7, CFAP70, AKR1C8, GAPDHS, CTC-295J13.3, RP11-553K23.2, RP13-210D15.4, RP11-756A22.7, OR3A3, PTMAP4, RP11-157L3.6, RP11-795F19.5, ALPI, CPLX3, RP5-937E21.8, MICE, AC005154.7,
XX-FW81066F1.2, AF001550.9, RP3-465N24.5, RPS21P4, SI, DPPA2P4, RP11-343C2.7, RPL7P42, RFPL1, CCDC192, AC073464.7, RP11-266K4.1, CTD-2207L17.1, CALML3, CLVS2, RPL23AP64, CYP4A27P, CHRM1, AP005242.1, MRPL35P3, AC007283.4, RP11-885B4.2, RP11-404P21.9, RP11-672F9.1, PFN1P3
